Organism: Homo sapiens
Source: Harmonizome dataset Phosphosite Textmining Biological Term Annotations
Set type: biological term
Association: protein-biological term associations by occurrence of biological term in abstracts of publications describing phosphosite on protein
Measurement: association by text-mining

Genes (204):
GRIA3, PPM1A, PPP1CA, EIF4EBP1, TP53, ATF2, APP, PPARA, ABL1, FMR1, PRLR, CTNNB1, AGER, ASS1, MAP2K2, MOB1B, GPHN, COIL, PFN1, MYL9, PPP2R5D, CRTC2, XRCC5, MAPT, BAD,
H2AX, SNAP25, MDM2, MAP3K5, ITPKA, AHR, NOS1, HNRNPA1, MAPK8IP1, PPP1R14A, NCOA3, DPYSL2, BCL2L1, PIK3R1, SLC2A4, PPP1CC, DCX, PLK1, MAPK14, PRKCA, MCL1, PPP1R2, PDPK1, ITGB1, PPP1R12A,
RBM4, GSK3A, CDCA8, GSK3B, IL6ST, STK11, AKT1, MAP3K7, ITGB2, GJA1, ADRB2, PRKCZ, MARK2, CAMK2A, GRB10, KRT20, HDAC4, P2RY2, SLC6A3, H3C1, BAX, SNCA, SSTR2, PLA2G4A, JUN,
STMN1, ALDH1L1, STAT3, NEFL, GRIP1, CRYAB, PIK3CD, CCND3, ITGB3, PPP1R1B, ATP4A, EIF2AK3, SLC9A3, GRIN1, PI4KB, PPP1R1A, MOB1A, RAF1, SULT4A1, BNC1, PLEC, MARCKS, GRK6, EIF2AK2, STK3,
CHEK1, CFL1, MAPK8, MAP2, SELP, HMGB1, SP1, CAMK4, IRS1, AURKA, TH, GRIA1, ARRB1, PRKCB, PRKAA1, PRKAA2, LATS1, MYC, SLC1A2, HCLS1, NOS3, HMGCR, CSF1R, ARPP21, GFPT1,
XRCC6, ACACA, CLIP1, IKBKB, PPP1R2B, MYB, KRT8, NBN, PRKCE, SIK1, BCL2, NEDD9, CACNA1C, LIMK1, NR1I3, RELA, CORO1B, CASP9, PDE5A, PEA15, EIF2S1, PPP1R9A, MOK, PLN, KCNK10,
PTK2, MAP2K1, FXYD1, NR3C1, MAPK1, MAPK15, MAPK3, CREB1, MAP3K3, VIM, CAMKK1, KRT19, GAP43, MYL12B, PRKDC, MYCL, PRKN, CEBPA, PPP2CA, PHF8, CDK9, NFKBIA, KCNMB4, MTOR, HMGN2,
SHC1, EGFR, MID1, CDK1, TERT, NR4A1, RPS6KB1, STK38L, HMGN1, ATP1A1, CDKN1A, OPRK1, GRIA2, RPS3, ITGB7, FGFR4, CPLX2, PRKAB1, KRT18, PDE3B, CABP4, CAMK2B, ATM, CNR2, CHEK2,
NHERF1, CCR5, PIP5K1B, STK4

Set: okadaic
